# NCIH1299_LUNG

Organism: Homo sapiens
Source: Harmonizome dataset CCLE Cell Line Proteomics
Set type: cell line
Association: gene-cell line associations by differential expression of genes across cell lines
Measurement: protein expression by mass spectrometry

Large Cell Lung Carcinoma cell line (Cancer Cell Line Encyclopedia)

Genes (294):
HINT3, IFT172, ABL2, LARP1B, NDRG1, TRIM9, SIX4, RAPSN, DCLK2, ING2, NUDT16, MIA2, PIP5K1C, LRP12, APLF, SPP1, APOA1, PEX19, MID1IP1, MBTD1, YTHDF1, UBE2D4, GRAMD1A, CARD8, LYPD3,
EFEMP1, JUND, CDC42SE1, HOOK1, ABCD4, LIN7A, PIEZO2, AK5, JPH2, TIAL1, NOPCHAP1, UNC119, DIS3L, CEP85, WASHC5, HIVEP1, UBXN7, EEPD1, SEC22A, BOD1L1, CTNND1, DNAJB14, NAA30, TXN, MFSD11,
RPS17, COL8A1, ACD, SLC25A12, NLRP6, RPS4X, UBL4A, PIK3CA, TSPAN10, SATB1, CDC5L, PSMB10, MSMO1, S100B, CUL4A, CIAO3, COX5B, MRM1, TIMM44, ILK, PFKL, ARSA, PSMD13, HLA-DPA1, PNKD,
TMEM259, C6orf89, THOC3, CAB39, MOB3A, FSTL1, KIAA0930, PHPT1, PITX1, THEM4, CAMK1, FBXO11, OCLN, RERE, SIPA1L3, LETM1, GBF1, CROT, FER1L4, ACSS1, OSTM1, RBIS, UBE2L6, LNX2, DPF3,
ZDHHC3, DDX50, TMEM59, ARHGAP42, CBX2, GLUL, STEAP3, METAP2, THUMPD2, SAFB2, ABLIM1, MYO1C, CRTC2, TMEM245, MOCS2, ARHGAP8, MRPL54, OGDHL, MAGED2, FRAS1, SMARCC2, TIMM23, NAXD, RANBP3, ZDHHC21,
NFATC4, DEPTOR, NGFR, PPFIBP2, BACE2, LAGE3, POFUT1, RGL2, CENPP, POP1, HMGB2, TUBGCP5, LONP1, KMT2A, NUDT2, HAUS1, FERMT2, CTSD, RRAGC, GMDS, ABITRAM, ETS1, SEPTIN9, FHIT, AEBP2,
FABP5, FAM110A, PYGB, CASP4, CCDC167, FIZ1, TCL1A, DCP1B, PUM2, TES, ANKRD44, ABCF1, RBSN, TOR3A, HDHD2, PDCD6IP, DPP3, PPDPF, PBRM1, TAB1, PMPCB, PEAK1, DHTKD1, TAF12, B3GNT2,
MICAL3, PDK3, MTHFD2, MCEE, ATRX, THBS3, FBXO7, POLD1, DLG2, ADAMTSL4, HMGB1, METTL14, IMMT, CRNKL1, PLEKHA4, SCARF2, ZFR, IVD, CMTM7, RAB31, HGS, TNIP2, STS, SEPTIN8, AKR1D1,
KLHL22, TM9SF2, SMPD1, ABCF3, PYCR3, ADSS1, SC5D, EPPK1, SPEN, ARLN, FN3KRP, MYBL2, DPYSL2, FCF1, SAMD1, MRTFB, MAP1LC3B2, RBPMS2, PTGES2, SCRN3, ENY2, RBPMS, NES, USP1, RRP12,
TUSC1, PPM1E, ZNF593, UMPS, RAB30, RIOX2, ZNF511, EEFSEC, MYD88, SPICE1, PROCR, ATP1A1, TMEM87A, CLK2, SHCBP1, KCTD1, PRKCB, ZNF318, DSTN, UNC119B, RNF25, MTDH, GUK1, GMFG, DMAC1,
SPAG7, ZNF362, SH3KBP1, FLCN, MED12, FKBP10, PPHLN1, ANKRD12, NR5A1, MSH2, MED31, PALM, FAM169A, MTHFSD, ACADVL, TPT1, GALC, SMC6, IGBP1, ATN1, STARD10, JAG1, MEX3D, CA8, UGT1A6,
CCSER2, MSH6, PAPOLG, NENF, TEX2, MYL4, LEPROT, PANK2, CEBPA, ETF1, DCTD, PANX1, ALKBH7, APBA1, TOLLIP, CAMSAP2, SP4, TRIM65, SLC25A13

Link: https://depmap.org/portal/cell_line/NCIH1299_LUNG
